Organism: Caenorhabditis elegans
Source: GTRD 18.06
Method: at least one ChIP-seq meta-cluster of the factor in the promoter, -1000 to +100 bp from the transcription start site

Bound genes (106):
- 21ur-10474 (ncRNA)
- 21ur-328 (ncRNA)
- 21ur-366 (ncRNA)
- 21ur-4706 (ncRNA)
- 21ur-6137 (ncRNA)
- 21ur-78 (ncRNA)
- AH9.7 (ncRNA)
- aqp-9 (Aquaporin)
- C06A1.9 (ncRNA)
- C14F11.14 (ncRNA)
- C18A11.13 (ncRNA)
- C51F7.3 (ncRNA)
- C51F7.4 (ncRNA)
- C53B7.8 (ncRNA)
- cdc-48.1 (Transitional endoplasmic reticulum ATPase homolog 1)
- chd-7 (Chromodomain and Helicase Domain protein)
- cox-5A (Cytochrome c oxidase subunit 5A, mitochondrial)
- cyc-2.1 (Cytochrome c 2.1)
- dpf-3 (Dipeptidyl Peptidase Four (IV) family)
- egg-5 (Inactive protein-tyrosine phosphatase egg-5)
- eif-3.C (Eukaryotic translation initiation factor 3 subunit C)
- ekl-4 (DNA methyltransferase 1-associated protein 1)
- epg-7 (Autophagy-related protein 11 C-terminal domain-containing protein)
- F22B3.12 (ncRNA)
- F22B3.15 (ncRNA)
- F25F6.2 (ncRNA)
- F25F6.3 (ncRNA)
- F25F6.t2 (tRNA-Thr)
- F25H2.15 (ncRNA)
- F32D8.13 (Phosphomevalonate kinase)
- F32E10.10 (ncRNA)
- F35F10.10 (pseudo)
- F55A11.10 (ncRNA)
- F55A11.11 (Phosphoglycerate mutase family protein)
- F55A11.13 (ncRNA)
- F56F3.10 (ncRNA)
- F56F3.11 (ncRNA)
- F58A3.6 (ncRNA)
- F59F5.9 (ncRNA)
- H41C03.3 (uncharacterized protein)
- hal-3 (uncharacterized protein)
- his-37 (Histone H4)
- ifet-1 (Translational repressor ifet-1)
- ins-39 (INSulin related)
- K01G5.10 (Haloacid dehalogenase-like hydrolase domain-containing protein 3)
- K02A4.4 (ncRNA)
- K02A4.9 (ncRNA)
- K02A4.t1 (tRNA-Ser)
- K07A1.19 (ncRNA)
- K07A1.t1 (tRNA-Ser)
- K11H12.12 (ncRNA)
- K11H12.13 (ncRNA)
- K11H12.8 (Growth hormone-inducible transmembrane protein;Ilv operon leader peptide;uncharacterized protein)
- kin-29 (Serine/threonine-protein kinase kin-29)
- kin-4 (non-specific serine/threonine protein kinase)
- lgg-1 (Protein lgg-1)
- linc-78 (ncRNA)
- linc-91 (ncRNA)
- M106.6 (ncRNA)
- mir-229 (ncRNA)
- mir-354 (ncRNA)
- mir-64 (ncRNA)
- mog-4 (putative pre-mRNA-splicing factor ATP-dependent RNA helicase mog-4)
- nspc-17 (Nematode Specific Peptide family, group C)
- pmp-2 (Peroxisomal Membrane Protein related)
- pqn-51 (Prion-like-(Q/N-rich)-domain-bearing protein)
- puf-9 (PUM-HD domain-containing protein)
- R12E2.18 (ncRNA)
- rpl-11.2 (Large ribosomal subunit protein uL5B)
- rpl-15 (Large ribosomal subunit protein eL15)
- rpl-18A (Large ribosomal subunit protein eL20)
- rpl-3 (Large ribosomal subunit protein uL3)
- rpl-35 (Large ribosomal subunit protein uL29)
- rps-20 (Small ribosomal subunit protein uS10)
- rps-3A (Small ribosomal subunit protein eS1)
- sec-61.G (Protein transport protein Sec61 subunit gamma)
- sls-2.1 (ncRNA)
- sls-2.4 (ncRNA)
- srbc-3 (Serpentine Receptor, class BC (Class B-like))
- syd-2 (Liprin-alpha)
- sym-4 (WD repeat-containing protein 44)
- T02E1.9 (ncRNA)
- T03F7.14 (ncRNA)
- T03F7.8 (ncRNA)
- T06C12.16 (ncRNA)
- T08G5.18 (ncRNA)
- T08G5.3 (T20D4.11-like domain-containing protein)
- T13C5.6 (Phosphatidic acid phosphatase type 2/haloperoxidase domain-containing protein)
- T19B4.8 (ncRNA)
- T19B4.9 (ncRNA)
- T27A8.8 (ncRNA)
- tasp-1 (TASPase homolog)
- twk-5 (Potassium channel domain-containing protein)
- ufbp-1 (DDRGK domain-containing protein 1)
- W06B11.7 (ncRNA)
- W06B11.9 (ncRNA)
- wwp-1 (E3 ubiquitin-protein ligase wwp-1)
- Y17G9B.5 (Evolutionarily conserved signaling intermediate in Toll pathway, mitochondrial)
- Y37E3.29 (ncRNA)
- Y39B6A.43 (DUF4124 domain-containing protein;Ricin B-type lectin domain-containing protein)
- Y39G10AR.24 (ncRNA)
- Y39G10AR.26 (ncRNA)
- Y55F3BR.17 (ncRNA)
- Y65B4BR.10 (ncRNA)
- ZK994.7 (ncRNA)
- ZK994.t2 (tRNA-Lys)

Factor: attf-4 (AT hook-containing protein attf-4)
